Organism: Homo sapiens
Source: Gene Ontology annotations
Aspect: biological process
Evidence codes: IMP mutant phenotype

Genes annotated directly (1):
- GATM (glycine amidinotransferase): involved in, IMP PMID:26490222

Further genes annotated to more specific terms (7):
ASB2, GSN, TRIM63, CFLAR, ACTN3, MSTN, MYOG

GO term: muscle atrophy
A process, occurring in the muscle, that is characterized by a decrease in protein content, fiber diameter, force production and fatigue resistance in response to different conditions such as starvation, aging and disuse.
Identifier: GO:0014889
Parent terms: is a muscle adaptation
Child terms with annotated genes: striated muscle atrophy (7)
